Organism: Macaca mulatta
Source: Gene Ontology annotations
Aspect: molecular function
Evidence codes: IBA biological aspect of ancestor; IEA electronic annotation

Genes annotated directly (1):
- VPS72 (vacuolar protein sorting 72 homolog): enables, IBA; IEA

Genes annotated directly: enables, IEA (8):
- ANP32E (acidic nuclear phosphoprotein 32 family member E)
- IPO9 (importin 9)
- NASP (nuclear autoantigenic sperm protein)
- ASF1B
- SPTY2D1 (SPT2 chromatin protein domain containing 1)
- PRDM12 (PR/SET domain 12)
- APLF (aprataxin and PNKP like factor)
- ASF1A

Further genes annotated to more specific terms (5):
- MYD88 (MYD88 innate immune signal transduction adaptor)
- SMARCAD1 (SWI/SNF-related, matrix-associated actin-dependent regulator of chromatin, subfamily a, containing DEAD/H box 1)
- HIRIP3 (HIRA interacting protein 3)
- SUPT16H (SPT16 homolog, facilitates chromatin remodeling subunit)
- CHAF1A (chromatin assembly factor 1 subunit A)

GO term: histone chaperone activity
Binding to and carrying a histone or a histone complex to unload or deposit it as a nucleosome. The histone can be newly synthesized or result from nucleosome disassembly (either spontaneously, or by a histone chaperone).
Identifier: GO:0140713
Synonyms: histone carrier activity
Parent terms: is a protein carrier activity
Child terms with annotated genes: H3-H4 histone complex chaperone activity (1); H2A-H2B histone complex chaperone activity (2); ATP-dependent histone chaperone activity (2)
